Set: Never had laser treatment for glaucoma/high eye pressure 5327 0
Species: Homo sapiens
Database: Enrichr library UK Biobank GWAS v1
Set type: genes mapped to variants associated with a trait
Resource: https://www.ukbiobank.ac.uk/tag/gwas/

Genes (97):
- GALNTL6 (polypeptide N-acetylgalactosaminyltransferase like 6)
- RBFOX1 (RNA binding fox-1 homolog 1)
- PCSK1 (proprotein convertase subtilisin/kexin type 1)
- GPATCH1 (G-patch domain containing 1)
- NLRC3 (NLR family CARD domain containing 3)
- TUSC3 (tumor suppressor candidate 3)
- RASGRF2 (Ras protein specific guanine nucleotide releasing factor 2)
- MIPEP (mitochondrial intermediate peptidase)
- KIFBP (kinesin family binding protein)
- TUBA3C (tubulin alpha 3c)
- RNASE2 (ribonuclease A family member 2)
- RAPGEF2 (Rap guanine nucleotide exchange factor 2)
- ACSL3 (acyl-CoA synthetase long chain family member 3)
- CHRM3 (cholinergic receptor muscarinic 3)
- ADRB2 (adrenoceptor beta 2)
- GATA3 (GATA binding protein 3)
- NR3C1 (nuclear receptor subfamily 3 group C member 1)
- SUCLG1 (succinate-CoA ligase GDP/ADP-forming subunit alpha)
- PLA2G4A (phospholipase A2 group IVA)
- ZNF573 (zinc finger protein 573)
- SEMA5A (semaphorin 5A)
- LARP1B (La ribonucleoprotein 1B)
- FABP5 (fatty acid binding protein 5)
- CP (ceruloplasmin)
- COL5A3 (collagen type V alpha 3 chain)
- GLRX3 (glutaredoxin 3)
- ADGRL3 (adhesion G protein-coupled receptor L3)
- PALM2AKAP2 (PALM2 and AKAP2 fusion)
- AMOT (angiomotin)
- COL28A1 (collagen type XXVIII alpha 1 chain)
- PITX2 (paired like homeodomain 2)
- JPH2 (junctophilin 2)
- SPAG1 (sperm associated antigen 1)
- CUL1 (cullin 1)
- PTPRT (protein tyrosine phosphatase receptor type T)
- ALDH1L1 (aldehyde dehydrogenase 1 family member L1)
- CHSY3 (chondroitin sulfate synthase 3)
- SGCE (sarcoglycan epsilon)
- WDFY4 (WDFY family member 4)
- KIF20B (kinesin family member 20B)
- ZNF875 (zinc finger protein 875)
- MPZL1 (myelin protein zero like 1)
- DTNA (dystrobrevin alpha)
- RBM26 (RNA binding motif protein 26)
- TMEM18 (transmembrane protein 18)
- MEIS1 (Meis homeobox 1)
- NTN1 (netrin 1)
- CCNA1 (cyclin A1)
- C16orf78 (chromosome 16 open reading frame 78)
- APOL4 (apolipoprotein L4)
- PRMT3 (protein arginine methyltransferase 3)
- PCDH11X (protocadherin 11 X-linked)
- GOLGA6A (golgin A6 family member A)
- CREBBP (CREB binding lysine acetyltransferase)
- MID1IP1 (MID1 interacting protein 1)
- ZNF415 (zinc finger protein 415)
- NELL1 (neural EGFL like 1)
- ERCC8 (ERCC excision repair 8, CSA ubiquitin ligase complex subunit)
- EXOC2 (exocyst complex component 2)
- CEP170 (centrosomal protein 170)
- VIPR1 (vasoactive intestinal peptide receptor 1)
- CALM2 (calmodulin 2)
- CFAP251 (cilia and flagella associated protein 251)
- PPP1R9A (protein phosphatase 1 regulatory subunit 9A)
- TAFA4 (TAFA chemokine like family member 4)
- RALYL (RALY RNA binding protein like)
- AUTS2 (activator of transcription and developmental regulator AUTS2)
- TRIM9 (tripartite motif containing 9)
- ENTPD5 (ectonucleoside triphosphate diphosphohydrolase 5)
- ALK (ALK receptor tyrosine kinase)
- LINC01600 (long independently transcribed non-coding RNA 1600)
- EDIL3 (EGF like and discoidin domains 3)
- CDH12 (cadherin 12)
- NUP93 (nucleoporin 93)
- MYZAP (myocardial zonula adherens protein)
- GABRB3 (gamma-aminobutyric acid type A receptor subunit beta3)
- PCDHB5 (protocadherin beta 5)
- EDRF1 (erythroid differentiation regulatory factor 1)
- ZBBX (zinc finger B-box domain containing)
- CALN1 (calneuron 1)
- FRMD4B (FERM domain containing 4B)
- MPDZ (multiple PDZ domain crumbs cell polarity complex component)
- EPHA3 (EPH receptor A3)
- LRRC28 (leucine rich repeat containing 28)
- ECT2 (epithelial cell transforming 2)
- SPRY4 (sprouty RTK signaling antagonist 4)
- HINT1 (histidine triad nucleotide binding protein 1)
- MCPH1 (microcephalin 1)
- APOB (apolipoprotein B)
- WDFY1 (WD repeat and FYVE domain containing 1)
- CPEB3 (cytoplasmic polyadenylation element binding protein 3)
- ADCY8 (adenylate cyclase 8)
- MYPN (myopalladin)
- CEP290 (centrosomal protein 290)
- ANKHD1 (ankyrin repeat and KH domain containing 1)
- TSLIG3A (tRNA splicing ligase complex subunit 3A)
- PBX1 (PBX homeobox 1)
